# ZNF649 (zinc finger protein 649)

Organism: Homo sapiens
Source: ChEA3 tissue library, adipose
Content: genes co-expressed with the factor in samples of this tissue

Co-expressed genes (300):
ZNF614, MCPH1, ZNF701, MFAP3, MTERF1, ARK2N, ZNF468, TTC21B, EDRF1, GPATCH2L, SMIM8, ZBTB35, ZNF626, MED6, ZNF773, TMEM161B, ZNF417, WRN, NSUN3, ZNF808, ZNF790, PALB2, KIF27, ZNF529, ZNF140,
ZNF543, TIMM23B, MTAP, ZNF256, PSPC1, ZNF549, EAF1, ZNF197, TMF1, ZNF17, ZNF699, ZRANB1, RXYLT1, ZNF586, ZNF776, NOL10, ZNF525, METTL15, RIC1, THUMPD3, PGGT1B, ZNF708, USP3, ZNF544, LONP2,
LCORL, ZNF564, TMED8, HSPA14, CUL5, HAUS2, ZNF611, THAP9, RAD9B, TANGO6, LRRC8B, KPNA6, EIF2AK3, PRPF18, TAOK1, TOGARAM1, ZNF816, ZNF805, ZNF587B, ZNF81, KLHL42, SLC30A5, DET1, ORC3, POLK,
NVL, UBE3A, PPP4R2, SPOPL, ZNF141, RP11-177B4.1, RP11-33B1.1, PHF20L1, ZNF615, DHX29, ZNF154, ZNF718, ZNF555, OSGEPL1, SUGT1, MTHFD2L, CSNK1G1, NBPF1, ZMYM4, RCL1, PUS7L, ZNF19, OR2C3, EXOC8, DNAH14,
ALG10, TMEM260, ERCC6L2, ZNF780B, ANKRD18EP, ZNF484, MTRF1L, ZNF41, MCM9, RP5-1021I20.4, ELOA, STX6, ZNF605, ZNF573, POLR1HASP, CCNT1, ZNF702P, IFT70A, ACBD3, IMPA1, DUSP19, ZNF283, FRG1HP, BMS1P1, MIER3,
CTD-2331H12.8, AMMECR1L, NARS2, ZFP90, PRICKLE2, C3orf38, ZNF675, SIAH1, PARG, NFATC3, GUSBP2, RP11-113D6.10, CDC40, ZNF772, ERCC8, USP38, AASDHPPT, MRPS31, XX-CR54.1, SRFBP1, CDYL2, OTULIN, ARMH4, THAP6, IFT38,
RP11-458D21.5, PRELID2, RP11-381O7.3, DNAJC16, ANKRD26, TUNAR, TNFRSF10A, RNF2, MOB1A, ZKSCAN5, ZNF12, ZNF623, PARGP1, CSPG4P11, CREB1, ZNF596, PFN1P2, OBI1, ACSM3, ZNF35, CC2D2B, CCDC32, SBF2, BICD1, STAM,
ADAM21, TTF2, TASOR2, PPM1D, ZNF737, STX17, INTS2, DMXL1, BMS1P2, ZNF765, TRAF6, RP11-1023L17.1, CEP152, BMS1, PPP6R3, SENP8, ALG1L2, FER1L5, KRT18P31, RBM12B, ZNF267, ZNF354C, SNX18P3, ZNF567, ZCCHC7,
SYNJ2BP, RP11-98J23.2, TTC5, ZC3H10, ZDBF2, SLC25A51, TIRAP, DLEU1, ZNF136, PKD2L2, IGSF5, XPO4, STON1-GTF2A1L, CSPG4P10, AVL9, SLC71A3P, HAPSTR1, SPTY2D1, ZNF880, ZNF613, RP11-27I1.4, PRIM2, PDPK2P, RPL7L1, NKAPP1,
RPL23AP18, CASP8AP2, RP11-15H20.8, ZNF727, MOCS3, WARS2, NMNAT1, ZNF420, CCSAP, USP45, LRRC37BP1, CWF19L1, APLF, NOP14, PRDM5, INSL6, SCG3, SUGT1P3, IQCC, RPL23AP82, UHRF2P1, ZNF101P2, MIB1, RP11-295P9.13, VMA12,
LRRC37A15P, PRDM4, IPO5P1, RBAK, ZNF542P, ZNF552, GOLM2, RNF32, ANKRD20A5P, CYP2U1, RP11-43F13.1, INO80D, KRT8P39, ZNF57, ULK4, ROCK1, ZNF260, FUT4, AC093642.5, DIP2B, TAF1, DIS3, RRN3P2, CDC27, PRR4,
ZNF486, TPTE2P2, MPHOSPH9, LRRC58, VPS13A, ZNF79, BP-2189O9.2, AMZ1, LINC00680, ZBTB11, BEND3P3, PDE12, ZNF487, PPP3CC, AK9, ZKSCAN7, ARFGEF2, KCTD21, FAM91A1, CUBN, ZNF550, APPBP2, KRT18P57, HMBOX1, ANKRD18A
